Kinase: MAP2K1 (mitogen-activated protein kinase kinase 1)
Organism: Homo sapiens
Source: KEA3, PhosD.All library
Content: substrates predicted by PhosD

Predicted substrates (168):
ABL1, AKT1, AKT2, AKT3, ALK, APAF1, ARAF, ARHGEF2, AURKA, BCL10, BIRC2, BIRC3, BRAF, CAMSAP3, CARD8, CASP10, CASP3, CASP7, CASP8, CASP9, CDK5, CDK6, CDK9, CFLAR, CHUK,
CILK1, CPNE1, CPNE4, CSNK2A1, DAB2IP, DAPK1, DYRK1B, E2F1, EGFR, ELK1, ELK4, ERF, ETS1, FOXO1, FOXO3, FOXP2, FYN, GRK2, GSK3A, GSK3B, H1-1, H1-5, H1-6, HECW2, HIF1A,
HSF1, HSF2, HSF4, IGF1R, IKBKB, ILK, INSR, IQGAP1, IRAK1, KDM1A, KSR1, KSR2, LCK, LRRK2, LYL1, LYN, MACF1, MAP2K1, MAP2K2, MAP2K3, MAP2K4, MAP2K5, MAP3K1, MAP3K10, MAP3K11,
MAP3K14, MAP3K3, MAP3K4, MAP3K8, MAPK1, MAPK12, MAPK14, MAPK3, MAPK8, MAPK9, MAPKAPK2, MAPKAPK5, MARK2, METAP2, MICAL1, MITF, MKNK1, MKNK2, MTOR, MYC, MYCN, MYLK, MYOG, NCOA1, NCOA3,
NEK2, NFKB1, NGFR, NLRP1, NOD1, NRBP1, NTRK1, NTRK3, PAK2, PDPK1, PEA15, PIK3CA, PIK3CB, PIM2, PLCB1, PLK1, PLK3, PRKACA, PRKCA, PRKCB, PRKCD, PRKCE, PRKCI, PRKCQ, PRKCZ,
PRKDC, PTK2, PTK2B, RAF1, RASGRP3, RASSF1, RET, RPS6KA1, RPS6KA2, RPS6KA3, RPS6KA4, RPS6KA6, RPS6KB1, RYK, SGK1, SGK3, SMURF2, SPI1, SPIB, SPTBN4, SRC, SREBF1, SREBF2, STK11, STYK1,
SYK, SYNE2, TAGLN, TAL1, TCF12, TCF3, TCF4, TEK, TNFRSF1A, TNFRSF25, TNIK, TRIB1, TRIB3, TRRAP, VAV1, VAV2, VRK2, WNK1
